Gene set: PC3
Species: Homo sapiens
Database: Enrichr library ARCHS4 Cell-lines
Set type: genes most highly and specifically expressed in a cell line or tissue across uniformly processed public RNA-seq samples
Resource: http://amp.pharm.mssm.edu/archs4

Genes (2394):
ARAP3, PTPRM, LPCAT4, TGFA, MMP23B, CLIP2, EEF1A2, IGSF9, ADGRB2, ANKRD22, NT5C3AP1, ERAP2, SACK1H, OAF, PCDHA12, LRRC37A13P, ZNF804A, FOXA1, TP63, LAMC2, FTH1, ACTG1P23, NSFL1C, LRRC37A7P, NCF2,
FTH1P7, SHANK2, S1PR5, KRT19P3, VDAC2, EPB41L1, CLDN7, BDNF, FAM131C, EMP1, CD177, SYNGR2, MRPL30P1, VMO1, PTGER2, NXPE4, DNAJA1P2, TUSC1, BAGE5, MRPL50P2, UGT1A13P, OSTN, PIPSL, GNA14, ZFHX4,
BMAL2, YBX1P10, OGDH, RASA4B, STAC, JPH1, LOXL1, SLC37A1, GBP1, H2BW2, RPSAP8, RASA4, EPB41L3, ACTBP9, TLL1, OVOL1, NPY2R, TCF7L1, ZNF628, OR10A6, STAP2, ABCA10, ADAM15, ASAH2, LAD1,
S100A10, DDX4, ACOT7, PBX4, FEZ2, POFUT4, KRT9, NCKAP5, TRBV29OR9-2, PCDH20, RAET1G, PRDM11, GPRC5C, ABI3BP, PHACTR3, EPHA1, ELFN2, ZNF415, TPD52L2, PCDHA8, SLITRK4, RANP6, AP3M1, MEGF6, PXDC1,
CDCP1, SERPINB4, HOXB13, SIRPG, SNX21, SRGAP1, TMEM171, FEM1AP1, TXK, SRPRA, SIX4, EIF4A1P4, P2RY2, STXBP2, ALOXE3, PCDHB10, KHSRPP1, TCF15, P4HA1, HNRNPA1P65, RPTN, PMS2P10, PPP6R1, MROH1, PLCXD2,
NUDCD3, PABPC1P10, CCL24, SULF2, DOCK4, HEPHL1, DSC2, KRTAP1-5, FBLIM1, ADAMTS15, ATP5F1AP8, CXCL3, ITPKB, MUC2, PRR12, LDHAP5, TENM4, PDCD5P2, TFEC, KRT84, ASAP1, NFKBIZ, ELOCP2, EPHA5, LYPD2,
PRSS2, PRKACA, FTH1P8, NANOS3, KLHL5, DEFB1, PABPC5, TNFRSF12A, RPL12P10, PMS2P9, GPX1, TNFRSF11A, AHCYP7, SIRPB2, PLCD3, CLDN1, UPK2, CD9, HOXA2, TMCC2, A4GNT, UGT1A10, SUMO1P3, KLK10, NBPF7P,
TSPAN33, KRT38, OLFML2B, ZPLD1, SORL1, SHB, PLEKHN1, SAMD9L, KRT13, DPP9, CAPN8, RBBP4P1, RPL13AP23, MBL1P, RIPK2, FABP5P11, SH3TC2, OR7E102P, PPP1R13B, JKAMP, TSPAN2, DCBLD2, RPSAP39, PTN, CWH43,
HNRNPA3P14, HDX, KRT6B, PERM1, ANKRD30BP1, RPS10P27, GSDMD, SLAMF9, GABRA6, GAPDHP66, TRAM1, NR2F1, NGF, CCDC70, CRABP2, LIMS2, FKBP9P1, RAMP1, DUSP4, KRT15, CD109, HDAC1P1, CAPN2, SERBP1P3, EIF4A2P3,
RGS19, EHD1, GAPDHP68, LGMNP1, REP15, IGFBP3, MMP23A, CAV1, KIAA1217, OR7E14P, MMRN1, OAS3, SCARA5, ARPP21, RNF182, GALNT18, MUC22, MANBAL, ITGBL1, IRF7, STYK1, RASSF6, DTX4, ACOD1, FTH1P3,
PSEN1, RPL22P18, IFIT2, ZEB2P1, KCNN4, PF4, PCDHA13, GLI2, SPRED1, DNAJA1P3, NAGS, ACP7, DPP4, ST3GAL6, TTC3P1, SLC4A3, ZWINT, CCDC190, GJB3, AGRN, FOXA2, STS, SYN2, ZMIZ2, SNX7,
ENTPD3, DENND3, KRI1, ANXA7, PLPPR2, KCP, PLAU, TMT1B, CEACAM5, COL6A3, KCNAB2, KAT6B, TRIM31, IRF5, GET3, MANSC4, INPP4B, PLPPR5, HAO1, SYT9, ARSI, RHBDL2, S100A6, KLF10, CHURC1-FNTB,
SH2D3A, PNPLA6, SLC5A7, SAR1A, TUBAP1, PALS1, ACTBP1, TGFB1I1, DUSP7, SLC26A5, FAM167B, IQSEC2, MID2, NBPF25P, POLD2P1, CMTM7, BUB1B-PAK6, ADO, TRMT61A, PPARD, STK17A, HNRNPA3P10, ZC4H2, SYNPO, KRT20,
MTARC2, LCP1, TNK1, QSOX1, ASB9, EIF4BP7, PARM1, SDF4, TACC2, ATF5, FBXO27, CRYBA2, HEY1, TMEM256-PLSCR3, MAP1LC3A, LDOC1, ZNF251, HIPK2, UBBP1, SLC66A1LP, ANXA2P3, LSP1, MAL2, NIPA1, TFF2,
GAPDHP1, FBXL7, CACNG7, DHRS9, RAD21L1, MRPL35P2, IFI44L, MAP9, OTOGL, CFAP91, TENT5D, VSTM2L, RAC1P5, HOXA11, PHC2, TH, IL33, RSPH1, S100A5, TAS2R2, IFI16, PKHD1, PLCXD3, ATP2C2, GJA1,
RGP1, PPP1R14BP3, EHD3, PGM5P4, OXTR, SEPTIN9, IL33R, AHR, FAM86JP, TUBA1C, KDF1, ADAMTS17, C7orf57, TCEA3, RPSAP3, IRF2BPL, UGT1A8, OR2L6P, HSPA2, PCDHA14, TPD52, TTYH2, HHLA1, GAPDHP71, SUPV3L1,
TOP1, NMNAT3, WSCD1, PCDHGB2, SPTLC3, BOP1, IL7, PCDHB2, FBP2, ABHD6, CXCL5, SPRY1, FTH1P23, IL37, SLC14A1, MLPH, RIPPLY3, PROCR, PPP2R1A, HMGA2, ADCK5, GREB1L, ICMT, RPL7P44, NPM1P48,
GUCY1A1, SNRPGP2, DMRTC1B, ERGIC2, SLC25A5P1, NDST2, ANTXR1, RPL12P38, ZBED2, CCDC85B, CABLES2, CBX7, ERICH5, BNIP3P4, PSMC1P2, FAM50B, OR7E91P, ESAM, HSPD1P1, KPNA7, NPM1P41, SEMA7A, TMEM63C, FAM110A, IRF6,
PSMC1P1, SOWAHB, MBP, NSUN7, SLC45A4, HS3ST5, SLPI, MAPKBP1, SPINT2, CDK5R2, PRICKLE1, HCAR1, IFNLR1, FERMT2, TCN1, FST, FKBP1A, CLCA2, NOG, WDHD1, ARHGAP42, PPP4R1, MESP1, ARPC1B, POLR3A,
RAD23BP3, PADI3, NALF1, TBATA, MYO7B, AADAC, PHB1P1, PTGES, ERRFI1, POU4F3, BMS1P10, BCL9L, NT5C1B, TRIM58, SIPA1L3, IER3, PLAUR, CDH15, YWHAB, LPAR1, IQCJ-SCHIP1, FLNB, WNK4, TNFRSF6B, TGM4,
HMGB1P20, CD59, SEZ6L2, FAM3D, KLF5, DAPP1, SAMD12, FTH1P4, PLAAT4, HSPBP1, H1-0, P4HTM, GRHL2, PTK6, TGFBR2, IFI44, FTH1P10, SLC25A39, SERINC2, AP2M1, HAPLN1, AADACP1, ISG15, TRL-AAG2-3, PIWIL1,
ILDR1, GNA12, SYT16, GABRG2, NR1H2, TMTC2, GSDMC, MOK, NIPAL4, GAPDHP58, TMX4, ATP8B5P, CLLU1-AS1, ABCB11, XPOTP1, SLC1A3, ZNF252P, RPL12P21, TONSL, B3GALT6, SLC39A4, BMS1P3, SLCO1B3, DCAF13P1, SLITRK6,
SLC2A10, ACTR10, LRRC66, ASPH, NAMPTP1, PRSS1, MROH6, ZNF807P, RHPN1, GRPR, NETO1, SCRIB, MYO5BP1, LAP3P2, PLEKHA6, RPL13AP20, PRB1, TMEM221, CYRIB, CCN3, TACC1, ACTRT3, TMEM255B, CAMSAP3, VCL,
RPL10P1, AGPAT2, KIRREL1, ADGRF5, HSF1, PHB1P21, MAGED4B, SLC16A9, IGF2BP2, PRDM8, PTDSS1, RPS10P2, KTN1, MTCL1, SUMO1P4, SOX15, GRAMD2B, GSPT2, RRP9, TBX1, LRRC31, THBS1, TIAM1, MTMR1, ABCG4,
KRT19, EIF2S2P4, SPTBN2, KRT3, CALM1, JADE2, MSN, PRELID1P1, EPHA6, TSC22D1, DNAJC9, CCNJL, RPL23AP97, CUEDC1, NACC1, AGPAT3, MTERF3, ZCCHC24, CDH11, KRT16P2, TAFA3, PSMC1P7, ALCAM, GKN2, FAM47DP,
NBPF17P, TMA16P1, KRT37, SLC25A43, ZNF248, GPRC5B, NUDT11, PLTP, HSPA8P5, PLAT, ARHGDIB, PGAM1P7, RAB33A, ARHGEF5, MYH16, PARP9, MPRIP, TRABD2B, KISS1, IFITM9P, MMP14, ARTN, PCDH1, RER1, OR2W3,
HIVEP2, NACAD, DNAJA4, RAB5CP2, KCNC3, RARG, TUBA4A, PKIB, ST3GAL1, PDLIM1P1, PKM, CMIP, FLNA, SEC14L4, TTLL6, TXNRD1, HRNR, KHDC1L, GBX2, GPC4, GAPDHP69, STK24P1, WWTR1, IGKV1OR-3, ARHGEF18,
OPN3, RNF26, IL18R1, EYA4, CCNQP1, OR14K1, CDC42EP4, PRRC2C, HGH1, RNF10, VDR, MSNP1, ESPN, CCNY, LRRIQ4, RNF223, SPINT1, OR7E4P, TDRD6, TMEM70, BNC1, RPSAP5, CLDN24, SCN8A, IRAK1,
HOXA10, MYD88, SPATS2L, MTHFD1, TBL1X, FMN2, NLRP10, SHISA2, TRBV12-5, LHX6, FBP1, HIGD1B, RBP7, NAP1L2, KRT85, RRAS, KRT8P26, WHR1B, TNNT1, GRAMD1B, DTD1, ICOSLG, ADGRF4, HSP90AB3P, SLC52A3,
GAPDHP38, OR2T32P, RPL29P7, BCL2L12, RPS26P55, CEP104, KLC3, FJX1, TRMT6, SACK1C, CHRM3, IL22RA1, SMARCA1, GRID2, DMBT1, G0S2, ALDH3A1, ABCC3, GCSAM, ZG16B, BTC, RPSAP17, IDO1, PIK3C2B, USP4,
NPM1P6, ABTB1, SNAPC1, KLK6, SLC37A2, KRT19P1, TEX21P, CDH7, NPM1P38, TFF1, RAC2, PTK2, F8A1, RPSAP14, TRPM4, SPCS2P4, NRP1, CUL2, PCBD1, ODC1, VSTM5, PHEX, BMS1P21, CLCF1, FGF20,
NPM1P51, TPT1P6, GJB4, CT62, OR7E39P, TGFB1, UBE2L6, TSNARE1, NMNAT2, KCNG1, PPDPF, MTND2P16, PLXNB3, PKMP5, MMP10, IL1RAPL2, OR10A3, OR2A42, HOXC13, PARP1P1, ZNF462, LGALS3, ARHGAP23, GNB1, MTCL2,
SRXN1, RAB1C, AREG, PSCA, INSL3, PPP1R13L, TUBGCP4, AKR1B10, HCG4, TMEM25, EVA1A, DUSP5P1, LKAAEAR1, AURKAIP1, VSIG1, FAM3C2P, PRKCD, CD151, SERTAD2, TMEM45B, WFDC3, IL6, ATP5F1EP2, ARHGEF37, LYPD3,
PPIAP3, SCNN1G, TOP1MT, KEAP1, PCDH18, INHBA, LCK, ORAI1, POU2F2, L3HYPDH, WNT7B, CRIP2, SIX2, CCT6P2, PLEC, GPX1P2, MIX23P2, CLDN3, ATP5F1AP7, SCNN1B, CHRNA1, CLOCK, CALB1, HSP90AA5P, GNAI2,
PHB1P18, PEAR1, HMGA1P1, UPP1, NPY1R, NEFL, CCDC141, GALNT3, GPX1P1, MDFI, CSTF2T, ASMT, HPGD, CDC42EP2, SHARPIN, SH2B2, KLHL42, FABP4, OR4C6, PPIF, KRT14, RPL7P32, PRAC2, YWHAZP6, INHBB,
TTC22, PNMA1, ENO1P4, ADGRG6, EFNB3, ZNF677, RPL7P10, ANOS1, KCNMA1, TRERF1, MMP13, PTPN13, AVPR1B, CLTB, SLFN13, TMEM125, PAK6, SEMA4B, SCARA3, SKI, DGKA, ACKR3, YWHAZP8, APCDD1L, CHRAC1,
FABP9, GAPDHP40, TMEM205, SERPINB13, RNF207, TMSB4X, MAL, NRBF2P3, PEX11G, DYSF, MTND4P12, DSEL, FAM177B, FLNC, KCTD8, PXN, TFF3, MRPL9P1, PDLIM1P4, HSD17B14, ZNF385D, PI3, SIGLEC15, CST2, ENTREP3,
SLC44A3-AS1, FAM90A28P, SATB1, BIRC5, ARL14, ITGB4, EPGN, INKA1, SLC5A3, MEIS3P1, CDH2, ZFP41, FTH1P16, RPE65, IL4I1, PTHLH, DOCK10, EHD4, PLA2G7, UGT1A5, ALPP, RHOF, CFL1P2, APP, AXL,
BEX5, LDHAP1, ABHD12B, TGFBR3L, IPO7P2, RPL21P40, PTGER1, SSH3, PCDHA5, B3GNT7, ISL1, EGFR, GPR3, OR6F1, PRRG4, PPP1R16A, MROH3P, TPRG1L, TRAC, PRSS22, RAI2, NHS, SERP2, ARMC10P1, BACE2,
CD177P1, PHB1P8, RPL5P8, LDHAP4, TICAM2, SLC9A1, SEMA3E, RPL17P11, ARHGEF4, CNOT3, C1QL3, KRT34, EEF1A1P10, ACTP1, METRN, MATN4, MUC7, BLID, SRMS, MPZL2, CAPN14, PLCL2, CNNM1, KRT7, MFSD2A,
AOX1, KRT83, ITGA2, CENPL, PARP4P2, PHB1P3, TM4SF1, PPIAP29, MAP6, ZNF860, BCAR3, LHFPL6, TLE1P1, GIPC1, PCSK1N, LRRC14, HTRA1, KRT8P36, SLC12A6, FAM91A1, SLC44A2, MEMO1P1, EPHB3, PARP4P1, IVD,
ACOXL, HNRNPFP1, ZNHIT6, ZNF584, SIRPD, EGR2, EVA1C, FABP5, KLF17P2, RASA4DP, NFE2L3, IL7R, SNAP47, TMEM200C, CDCA4, SRGN, MANF, MUC4, RASSF5, AZIN1, TOM1L2, DIO3, GPR176, MAP6D1, FTH1P20,
CYP7B1, CCRL2, SNAI2, EMC10, ADH7, MON1A, DYNLT3, OR2A20P, SEC24C, HIF1A, FBXW10B, PRUNE1P1, ZNF347, PDGFD, PRKCZ, TMEM156, FHL1, DDX60, DUX4L27, MUC5AC, FADD, VGLL1, KCTD1, EIF4A1P10, BMS1P13,
SNX31, PPP2R5E, SNPH, PCDHGC5, WNT10A, ATP8B1, PPFIA3, CENPB, ST6GALNAC2, KRT17P4, DHH, IL31RA, PABPC1, ALDH1A3, FNDC11, NMD3P1, SOX7, HES2, NAA50, CPT1C, IQANK1, CYP27A1, TNS4, ABLIM2, NPNT,
RNF180, NEU2, PRRG2, CNN2P1, PTMAP8, LRP10, CCIN, LRATD2, ACOT4, ZFYVE1, SIRPB1, ZNF488, OR7E33P, PKIA, MC4R, ATE1OSP, AMPD3, CDK14, PFDN2, STK32A, SLC44A3, HSPD1P3, TNFRSF14, SMTN, CNTNAP3P2,
SNCB, ITGA1, VN1R21P, MIB2, BMS1P9, FAAP20, ASCL5, SMKR1, TIMP4, CREG2, CRISPLD1, MANEAL, RPS26P6, EEF1D, GCOM1, STK10, SMIM10L2A, OSBPL10, PEX10, ZNF525, EXOC5P1, UBE2SP1, NHLRC1, TGFB3, TUBBP6,
CCND1, NSF, GPR17, HR, TFPT, LRRK1, RHOV, CBX1P3, TFAP2A, SLCO1B7, PHKA1, SPRED3, CDC37P1, HSP90AA2P, TFAP2C, EFHC2, IRS1, TIMM44, FHOD3, HCLS1, FTH1P21, LPAR5, CAPN1, ZNF658B, JAG1,
ANO1, SNX18P7, CCL25, ECD, EFNB1, BTF3P7, HSP90AA6P, ARHGAP24, LXN, MYO5BP2, SERPINB8, LGR6, EIF3FP3, SIPA1L1, ADAM21, FTH1P15, PODXL, PRPF31, SDR16C5, ACTG1P20, TMIE, MYOF, LOXL4, DGAT2, DDX50P2,
ADAM21P1, SEMA3A, EVX1, RIMKLA, DAGLA, GJA5, MTCYBP23, STOML3, RGS2, TUBBP2, ACTG1P13, SCGB1A1, DVL1, PRMT1, EXOSC4, CLDN14, EFHD2, KLK11, BOK, PCNPP3, NECTIN1, PRXL2B, SP6, PRR15, HMSD,
SH3GL1P3, HK2P1, KLHL4, HOXD4, PRKAG2, LPAR2, NAP1L3, MET, ARL2BPP4, LTBR, RPS9P1, TIMP2, PRSS35, XK, CGREF1, FCMR, TREX2, ST3GAL1P1, FAM222A, HMGB1P37, CLCA4, KRT8P18, KRT4, HDAC9, IL1B,
MST1R, DKK1, CNGA1, ZDHHC5, PLPP4, CST6, CCDC124, BMPR1B, SMOX, PLA1A, UBE2SP2, GFUS, DAW1, PLAAT2, FBXO43, BCL7A, RPL36AP15, SLC35F3, TIMM8AP1, DUXAP8, ACER3, CDH8, ME3, PGM1, GLTP,
RPSAP4, PLA2R1, KCNIP3, PJA1, MED30, DPF3, NT5E, APOBEC3C, TGFB2, DCAF4, UBASH3B, DNAH5, ADAMTS1, SLC4A11, TRBV14, HAS2, SPDYE17, HK1, UGT1A4, CSNK2A3, HNRNPCP1, ARHGAP29, PLEK2, NCOR2, POPDC2,
HSPA8P9, SIX1, BIK, TPRG1, LPAR3, SDCBP2, PTGER4, IGKV1OR-2, RPSAP63, NALCN, TAGLN2P1, BCL2L10, PPP1R1B, UBBP2, PROKR1, CLTRN, PLSCR2, COX7B2, ULBP2, IL13RA2, CYP1B1, CDC37, DUSP6, OR2L2, GLIS3,
SERBP1P4, SLC25A1P1, PPP1R14BP2, UBE2Z, EEF1GP5, ARF1, LNP1, MAP3K6, RPLP2P1, IQCJ, SLC35F2, FOXL1, ABLIM3, PCDHAC1, TRPV4, RHBDF2, CABYR, ZP3, KRT80, FGF5, SERPINB5, UBE2C, PSPC1P2, TICAM1, CXCL6,
MMP1, TMEM252, OVOL2, BICDL2, RPS6KA6, CAPN5, RPS24P6, TCEAL3, ZNF365, PRKG1, NRBF2, HNRNPA1P27, EPHB6, DLG5, ACE2, HNRNPA1P13, ESM1, PTX3, PTBP1P, MUC5B, OR2T33, PRB2, DENND2A, PDLIM1, SSPN,
RPSAP52, CNRIP1, SOX21, FOSL1P1, HYLS1, ZNF177, FGF1, MTDH, DPYD, MYL12BP1, PGM5, LARP6, ADGRG1, CXCL1, RFX6, RPL23AP1, RPSAP41, F2RL1, POMGNT1, UBA52P6, RAB1B, ABHD8, GOLT1A, GPR87, SUPT16HP1,
LDLRAD3, ATG14, PCLO, ST6GAL2, SOD3, LRRC38, VEGFC, LINGO2, GEM, ZNF787, WWC3, SH3BGRL3, IGFBP5, EEF1DP4, MYL12BP2, BCL2A1, ID1, TCP11, PARD6A, MARCHF4, OTULINL, APLP2, PPP3CB, CYP4X1, SFN,
THOC3, CTAGE12P, RPS24P13, ACTG1P19, ACTN4P1, ADORA2B, LDHAP3, NES, CHIC1, SFTPD, PRAC1, CNN2P4, ACTBP2, CTSZ, PAPSS2, FAM131B, SPDEF, ONECUT3, FAM43A, TPM3P8, PABPC1P4, HSPA8P7, KRT75, FER1L6, CCNA1,
BASP1, SYNM, LMO7, ITGA3, PPL, SNRPFP1, FOXQ1, IL26, PDE1C, DMKN, MT1M, IDS, ASNSP4, LAMB3, MKRN6P, FZD8, COL6A1, MUC13, HSPD1P5, PSG10P, TMC7, COTL1, EXOC5, CYP2S1, SEMA3F,
ARSJ, MB21D2, FAHD2P1, NEDD4L, KCNK15, FOSL1, DPYSL4, TMEM260, OR2L1P, CDK11B, GLI3, TRBC2, SLC16A14, SPAG1, MOB3C, RASSF8, HNRNPA3P5, ANXA2, LRRC59, NAA30, BHLHE41, CDR2L, KCNU1, RTBDN, PTGFR,
S100A9, FSTL1, OSR1, ANXA2P1, ALS2CL, NPM1P39, LIF, SDC1, EXOC7, CPA4, MYH14, CPA6, TP53I11, NPAS2, HBEGF, PLEKHG3, HMGB1P1, HCAR2, GLS2, TGM2, PHLDB2, ACSF2, NTN5, UBE2M, PID1,
MICOS10-NBL1, DEF6, BMP3, EPN1, GJB2, PSORS1C1, HSP90AA4P, TRIM69, IL1R2, MLEC, WNT7A, ACTG1P12, RPL8P2, SH2D5, VN1R5, CDC50B, KRT8P11, SMAD3, HCG4P5, ITGB2, TUBB4A, LAMA5, HHLA2, SERPINB3, AJUBA,
AFAP1, HNRNPA3P3, CTSA, AIFM2, NME5, ARMC7, ZNF707, CST4, IFIT3, MDFIC, EHF, RASL11A, TNFRSF21, MAGED4, CXADRP1, TBX22, SPRR1B, CYB561, YWHAZP5, ADIRF, TMEM61, PEG10, CDK7P1, ACP6, TSPEAR,
TMEM121, ACTN4, SRC, FRMD5, ADRA1D, PRSS3, RPL13AP3, NPM1P23, UBE2J2, RPS6KA4, FXYD3, TLR2, ACTG1P15, CTNNA3, PYGL, PLS3, FAM149B1, TYSND1, RPL39L, CDA, NTSR1, MMP28, FER1L4, MISP, ZSWIM8,
TNFRSF25, RPSAP69, CRIP1, SYNJ2, PLCE1, CLIP4, CYC1, KLHL21, KRT16P1, CLCN4, SLC4A7, NLRP3P1, HSP90B3P, RIPK4, ST13P12, SUCO, CCN4, CTHRC1, B3GALNT1, STIP1P3, GRN, CD274, OAS1, THEM6, SIRPAP1,
SLN, UBE2QL1, PLCB4, TACSTD2, TTC9, SSTR5, LRRC8A, MGLL, COL13A1, PLIN4, PABPC3, CKS1BP7, GAPDHP21, TOMM34, PRR11, SLC25A5P3, RECQL4, ADGRE5, DNTTIP1, PTPRR, OR8G5, PUF60, ETV4, CTBP2P8, CSTB,
RAD23A, YBX1P6, SERPINB7, SSU72, INSYN2B, CPZ, B3GALT5, IL20RA, SIRPA, PPIAP11, CALHM3, PGK1P2, TMEM238, BCL2L12P1, SNX19P2, CEACAM6, GLIS1, KRT32, IL36RN, RELN, PITPNC1, BMS1P15, MAX, NRGN, CHST7,
KRT36, CLDN16, ZDHHC3, SCGB3A2, ARHGEF28, BNIP3P3, ZNF185, CST1, FRMD3, SPOCK3, TRIB1, DUSP5, OR2T8, NGEF, DTX3, COL4A6, IGFBP4, GPR39, RTKN2, ANTXR2, RPS6KA1, INAVA, TMEM40, S100A16, MAP1LC3B2,
TMPRSS15, AGR2, CD86, LRRC20, RPL23AP96, TES, NAP1L1P1, ITGB6, APLN, GRAMD4P7, ZNF827, SIRPB3P, CNKSR1, GSAP, SIDT1, UBC, ARPC1A, SNURF, VSIG2, MCTP1, PCDHA11, KRT74, WFDC5, TRBV30, CD320,
ANP32AP1, BMS1P12, KCND2, HSP90AA1, TFPI2, FAM201B, TMEM184A, SRM, CLDN4, RAET1L, BAG3, CPNE1, MEIS3P2, ALG1L9P, BLCAP, KRT8P25, MALL, OPLAH, CATSPER1, PKMP2, NME2P1, SLC25A5P7, SLFN11, LRATD1, MCOLN1,
VTI1B, TPMTP1, PSMA3, HNRNPA3P13, ACTBP6, ARHGAP39, PKP3, ZNF503, TMEM158, ABCA13, RPL13AP2, NPAS3, NDRG1, SLC9A3P3, TMEM254, GALNT6, CXCL8, CHST2, MAF1, EEF1DP1, ZNF630, NCEH1, MOXD1, NPM1P35, GNG2,
PLCH2, EVI5L, OASL, TSPAN1, HNF4G, ANKRD30A, FHL2, EIF4E2P1, ST14, PKMP1, RFX8, RPS15P5, MEF2B, ATG16L1, C1R, PHLDA1, IL12A, KANK2, PARD3, BORCS8-MEF2B, HPCAL1, SNRPEP2, CAPG, AKT3, COX16,
NF2, SOCS3, TEX2, BCL2L1, MMP16, MRPS6, DERL1, CAPSL, MYPN, YBX1P2, RPL37P6, GUK1, NFIX, NXPH4, C13orf42, C1QTNF1, MAMLD1, HMGA1, RASA4CP, S100P, SERTAD4BP, ZC3H3, IGKV1OR9-2, SQOR, SUMO3,
OVCH2, PLEKHG5, ZNF849P, GALNT14, AKT1S1, CEP170P1, ZNF699, H2AZP5, DNAAF11, CTAGE4, NMUR2, S100G, KRT8P14, IFNWP19, CDC25B, RBBP8NL, IL1RN, LAMA3, AWAT2, HIVEP3, ACTG1P21, PDZD2, CLGN, ADPRH, FGF14,
RAPGEF3, LACTB2, MRPL35P1, KRTAP9-12P, HOXA13, GLIPR1, LPXN, PLP2, TSPYL5, THSD4, HMGB1P36, CAMK2G, TNFSF12-TNFSF13, RPL29P19, SPOCK1, RND3, ANPEP, PTMAP4, KLK5, PRDX6, GBP3, FAM91A3P, ARB2BP, OR7E7P, DAP,
SPTSSB, KRT81, ADAMTS20, LDHAP7, PXDN, CLIC4P3, ZNF469, GPAA1, ACTG1P9, CCN1, NBL1, PYGB, PPIAP9, HELZ2, SGCB, ARL14EPL, COL8A2, SRP68, RPSAP61, ROBO3, BRINP2, SLC52A2, MYDGF, LAMP3, KLK14,
MYZAP, ARF4P1, FTH1P11, SECTM1, ERCC6L, WNT4, GPR153, RPL7P12, CSF2, NPM1P22, KCNF1, KRT86, PALM2AKAP2, TRIM9, FERMT1, ACTN1, HMGN2P32, HNRNPA3P1, MYH15, B3GNT5, TAGLN3, ZBTB45P1, FKBP1C, TPT1P11, CGRRF1,
IRX2, AMIGO2, IKBKE, ANXA11, SPATA16, AP2A1, DRAP1, RAB3D, C1QL4, TNC, COL17A1, ANKRD29, TRBV13, YWHABP2, NFE2L3P1, AKAP12, TMEM92, SCEL, OR13C5, TXLNB, RELB, HNRNPUP1, ZC3H12C, EPHX1, KRT16,
ZDHHC1, EIF5AP4, PHLDA2, KCNK1, GM2A, MAP3K14, CPSF1, MAPKAPK3, CCDC85A, SLIT2, IFNE, BAD, EPHX4, SH3BP5L, ISOC2, GPR55, SLC9A7, CA12, CGB8, OSBPL1A, UBTD1, SUDS3P1, KCNJ12, TNFSF12, ZNF672,
MARK2P9, CANT1, CD55, BTBD10P1, GRM5, MUC6, KRT78, GPRC5A, ANK3, SIM2, TMPRSS2, NTNG1, EPHA2, EVC2, CLK3P2, FTH1P5, NXPE2, GAA, EIF2S1, FCGRT, SERPIND1, SPIRE1, ALK, STX1A, COX8C,
NPM1P42, RPL12P12, IL18, MEOX1, KDR, TRIM47, SLC22A14, SLC12A7, HOXA9, ITGA6, SNRPN, CIB3, CCDC149, FUT3, SEC14L1, PSAPL1, MNAT1, KRTAP2-3, YWHAZP3, TWF2, LINC00431, ETV1, SOX30, GPS2P1, COL12A1,
FAM3C, YWHAZP2, ATAD3A, CCDC69, PSMD2, KRTAP2-2, TRBV12-4, NOX5, WFDC10B, GPC1, MSMP, ELAVL2, METTL13, WNT9A, RAB27B, EVPL, RHOD, SLC45A1, RPL3P2, BANK1, SNX5P1, OAS2, C1orf116, CTAGE8, NBPF3,
ADGRF1, MTND4P35, RPS24, ITGB1, CSF3, CNTNAP3, RALBP1, ASAH2B, SHC4, PTPRN2, KRTAP4-9, SYT7, LRRC8E, ZFTRAF1, TSPAN5, B3GNT3, EIF4A2P2, TMEM71, TPT1P5, ELOCP18, AFAP1L1, FCRLB, NIN, SERPINB2, MTCO1P53,
S100A3, FAM90A27P, RPS4XP22, IGFBP6, RUNX1, SPRY4, ZMIZ1, TBXAS1, OR2S1P, CCL26, PABPC1P2, MATN2, ZNF402P, SORCS2, RTL4, HSPA6, GAPDHP29, NPM1P46, TMCC3, CRNN, ZNF702P, CRTAP, POLR3G, SLCO4A1, OTOP3,
FEZF1, PARP10, KRT87P, RIN2, IL17RC, ADK, ALG1L1P, CEACAM7, DENND2D, FLG, MUSK, PSME2P2, NXT1, TRHDE, EEPD1, EN2, GNPNAT1, FRMD6, SOX13, RPL22P11, ADAM8, CLDN11, JAKMIP1, PFKFB2, ADRB2,
GPR37, CDH1, GPR156, ANXA10, ANXA3, CHCHD1, CDR1, SUSD3, FAM81A, RPS23P8, POLR2L, LCN2, CREM, SEMA3D, SMCO2, PRB3, RIBC2, ZNF496, AP1S3, GAS2L1, PAX9, SH2D1A, SH3RF3, RAB11B, ARHGAP31,
RRBP1, TPBG, CHMP4C, ZNF865, SELL, HSPA8P4, RPS24P18, GABRP, FTH1P12, TRBJ2-2P, IL17RD, TNFRSF18, PCDHGB5, HID1, CGAS, GCNT1P4, FUT8, BIRC3, CYP4Z1, PF4V1, PROM2, IKBKGP1, TEAD2, MYEOV, SRPX2,
TMEM109, NAV2, PDCD1LG2, KRT6A, GJB5, S100A11P1, GPR78, ERO1A, MPP2, FAM20C, ROBO4, KLHL20, GUCY1B1, OCIAD2, IL24, RGS4, SLC16A3, PORCN, ZNF287, TINAGL1, LETM1P2, CDKN3, EIF4A1P2, FYB1, PSMD4P1,
AHNAK2, CRB3, PLPP3, VTI1BP1, KRTAP4-8, ULBP3, CDH3, ANKRD33B, FSCN1, THAP12P1, ZBTB45P2, TSPAN15, HS3ST1, MILR1, RGS7BP, FNTB, DCAF12L2, FGD3, VEPH1, COL6A2, TNS3, TPM3P4, TRPM2, KRTAP4-16, MRPL4,
WDR89, OR8G3, TLR9, FABP5P7, PDZPH1P, FCHO1, RPSAP76, CAMSAP2, KLF4, HLA-K, CCT7P2, PRKCH, NBPF26, GPR20, PADI1, EDIL3, ANP32D, SAMD4A, GOLGA2P2Y, PKP1, ZNF671, IER2, CCBE1, REG4, PPARG,
ATP1A3, RIN1, ARHGAP27, PTMAP2, BCHE, RPS24P8, GCNT2, GAPDHP63, UNC93B3, BTBD7, RWDD4P2, RPSAP55, SYBU, HTR7, FBN2, SEMA5A, PRNP, RTL8B, EXT1, FGFBP1, NRG2, GALNT2, PCDHAC2, KRTAP3-2, NHERF2,
HAS3, CBLC, SCAF1, ST3GAL4, NFASC, LYPD6, KDM4D, SLC16A2, ROR1, SAMD8, OR2L13, TMEM54, HNRNPA1P57, DNAJB1, CYCSP45, GPR4, ADH1C, MAP3K9, HNRNPA1P69, ETS1, PLXNA2, KRT5, DGAT1, SYTL2, PSMB8,
CLMP, TPT1P4, ANKRD30B, EN1, MRPS16, CD40, GARIN5A, VPS4B, MARK2P11, CLCN1, DMRTC1, ZP3RP, SYNGR4, LTBP1, NDP, CASP1, TMEM270, CREB3L1, CPTP, COMMD5, CIART, TTLL11, PPATP1, ATXN3, CD44,
ARHGEF35, CNIH1, RPL13P12, EPN3, DCAF8L2, DYNC1I1, PAK3, ACTBP7, AQP5, PPP1R14B, GAPDHP74, REEP3, GAPDHP37, IFFO2, IPO8P1, TSPAN8, CEACAM3, UGT1A6, BEND5, JPH2, DNAJC11, HMGB1P5, RPL8, TAGLN2, C4BPAP2,
SLC10A3, SLC1A1, KRTAP3-1, PSMF1, HMGN1P3, ISG20, CCDC86, ESRP1, GPR173, VPS37B, NPM1P21, HSPA8P16, HCAR3, RPSAP54, CLPP, TRAV39, SLC49A4, SHISA3, CACHD1, CTBP2P1, HSPA8P11, PHLDA3, KRT82, KIAA1549L, ZNF532,
FLI1, COL5A2, GAPDHP65, CBR3, CDC20P1, THAP12P8, S100A2, MAPK13, PDGFB, BHLHA15, RPL5P22, PHOSPHO1, ADAM19, CTNND2, CSRNP3, RPSAP1, OPRL1, ZYX, TBC1D21
